# determination of dorsal identity

Organism: Arabidopsis thaliana
Source: Gene Ontology annotations
Aspect: biological process
Evidence codes: IMP mutant phenotype

Determination of the identity of part of an organism or organ where those parts are of the type that occur in the dorsal region. Identity is considered to be the aggregate of characteristics by which a structure is recognized.

Genes annotated directly (1):
- ATHB-15 (Homeobox-leucine zipper family protein / lipid-binding START domain-containing protein): acts upstream of or within, IMP PMID:17237362

Identifier: GO:0048263
Parent terms: is a dorsal/ventral pattern formation; part of determination of dorsal/ventral asymmetry
